Organism: Homo sapiens
Source: Enrichr library Jensen COMPARTMENTS
Set type: proteins located in a subcellular compartment
Resource: http://compartments.jensenlab.org/

Genes (35):
- NOLC1 (nucleolar and coiled-body phosphoprotein 1)
- PIH1D1 (PIH1 domain containing 1)
- HSP90AA1 (heat shock protein 90 alpha family class A member 1)
- TAF9 (TATA-box binding protein associated factor 9)
- FBL (fibrillarin rRNA 2'-O-methyltransferase)
- SNORD44 (small nucleolar RNA, C/D box 44)
- PHAX (phosphorylated adaptor for RNA export)
- AQR (aquarius intron-binding spliceosomal factor)
- HSA-LET-7G-5P
- RPS13 (ribosomal protein S13)
- HSA-MIR-27B-3P
- CBS (cystathionine beta-synthase)
- HSA-MIR-31-5P
- DROSHA (drosha ribonuclease III)
- HSA-MIR-28-5P
- NOP58 (NOP58 ribonucleoprotein)
- DKC1 (dyskerin pseudouridine synthase 1)
- ZNHIT3 (zinc finger HIT-type containing 3)
- NHP2 (NHP2 ribonucleoprotein)
- NOP56 (NOP56 ribonucleoprotein)
- KAT5 (lysine acetyltransferase 5)
- TCOF1 (treacle ribosome biogenesis factor 1)
- RRP9 (ribosomal RNA processing 9, U3 small nucleolar RNA binding protein)
- RUVBL1 (RuvB like AAA ATPase 1)
- SKIC2 (SKI2 subunit of superkiller complex)
- SNUPN (snurportin 1)
- EXOSC8 (exosome component 8)
- PRPF31 (pre-mRNA processing factor 31)
- SUMO1 (small ubiquitin like modifier 1)
- RPL7 (ribosomal protein L7)
- SRSF5 (serine and arginine rich splicing factor 5)
- DICER1 (dicer 1, ribonuclease III)
- SNU13 (small nuclear ribonucleoprotein 13)
- RUVBL2 (RuvB like AAA ATPase 2)
- NUFIP1 (nuclear FMR1 interacting protein 1)

Set: Box C/D snoRNP complex
